# PMC7352656 F1

Organism: Homo sapiens
Source: Enrichr library PFOCR Pathways 2023
Set type: genes read from a pathway figure of a published paper
Resource: https://pfocr.wikipathways.org/

Genes (10):
STAT3, MTOR, PTEN, IGF1R, HGF, EGFR, GAS6, EGF, MET, AXL

Study: PMC7352656
